ATP6V1G1 (Homo sapiens): relations recorded in curated interaction databases

ATP6V1G1 interacts with AP2B1 (IntAct/BioGRID/HPRD) [PMID 16189514]; APP (BioGRID) [PMID 21832049]; ATP6AP1 (BioGRID) [PMID 35271311]; ATP6AP2 (IntAct/BioGRID) [PMID 26496610, 35271311]; ATP6V0A1 (BioGRID) [PMID 35271311]; ATP6V0D1 (BioGRID) [PMID 35271311]; ATP6V1A (IntAct/BioGRID) [PMID 21674799, 33961781, 35271311]; ATP6V1B1 (IntAct/BioGRID) [PMID 21674799, 26186194, 28514442, 33961781]; ATP6V1B2 (BioGRID) [PMID 33961781, 35271311]; ATP6V1C1 (BioGRID) [PMID 33961781, 35271311]; ATP6V1C2 (IntAct/BioGRID) [PMID 26186194, 26496610, 28514442, 33961781]; ATP6V1D (BioGRID) [PMID 26344197, 33961781, 35271311]; ATP6V1E1 (IntAct/BioGRID/HPRD) [PMID 16169070, 22863883, 22939629, 33961781, 35271311, 35831314]; ATP6V1E2 (IntAct/BioGRID) [PMID 21516116, 25416956, 30021884, 32296183, 33961781]; ATP6V1F (BioGRID) [PMID 33961781, 35271311]; ATP6V1G2 (BioGRID) [PMID 33961781]; ATP6V1H (BioGRID) [PMID 35271311]; BCL2L11 (BioGRID) [PMID 21988832]; BST2 (IntAct) [PMID 30833792]; BTBD9 (IntAct/BioGRID) [PMID 28514442]; CARM1 (IntAct/BioGRID) [PMID 28514442]; CBL (BioGRID) [PMID 36470425]; CTTNBP2 (BioGRID) [PMID 33961781]; CYB5A (BioGRID) [PMID 31536960]; DACH2 (IntAct/BioGRID) [PMID 30021884].
ATP6V1G1 interacts with DCAF6 (BioGRID) [PMID 33961781]; DMXL1 (BioGRID) [PMID 33961781, 35271311]; DMXL2 (BioGRID) [PMID 33961781, 35271311]; GOLGA2 (IntAct/BioGRID) [PMID 25416956]; GOLGA6L9 (IntAct/BioGRID) [PMID 32296183]; GOLT1B (IntAct/BioGRID) [PMID 26496610]; GORASP2 (IntAct/BioGRID) [PMID 32296183]; HNF4A (BIND) [PMID 14988562]; HSPA8 (BioGRID) [PMID 32687490]; JUN (IntAct) [PMID 25609649]; KLHL18 (IntAct/BioGRID) [PMID 28514442]; LACC1 (IntAct/BioGRID) [PMID 28514442]; LDOC1 (IntAct/BioGRID) [PMID 25416956, 31515488]; LHX3 (IntAct/BioGRID) [PMID 32296183]; MAGEA6 (IntAct/BioGRID) [PMID 25416956]; MRPL3 (BioGRID) [PMID 35271311]; MTA3 (BioGRID) [PMID 33961781]; NCOA7 (BioGRID) [PMID 33961781]; NPC1 (BioGRID) [PMID 33144569]; NTAQ1 (IntAct/BioGRID) [PMID 32296183]; PLEKHA4 (BioGRID) [PMID 31091453]; PMAIP1 (BioGRID) [PMID 32913203]; PNMA1 (IntAct/BioGRID) [PMID 32296183]; PRKN (BioGRID) [PMID 35256949]; PTP4A2 (BioGRID) [PMID 36300783].
ATP6V1G1 interacts with RAB11A (BioGRID) [PMID 35271311]; RAB7A (IntAct/BioGRID) [PMID 26496610, 34432599, 35271311]; RAF1 (BioGRID) [PMID 36244648]; RIGI (BioGRID) [PMID 32513696]; ROGDI (BioGRID) [PMID 35271311]; SCRIB (IntAct) [PMID 23853584]; SGTB (IntAct/BioGRID) [PMID 26496610]; SNX15 (IntAct/BioGRID) [PMID 30021884]; TBC1D24 (BioGRID) [PMID 33961781]; TLDC2 (BioGRID) [PMID 33961781]; TMEM63B (IntAct/BioGRID) [PMID 26496610]; TRIM2 (IntAct/BioGRID) [PMID 30021884]; TRIM25 (IntAct) [PMID 23853584]; TRIM67 (BioGRID) [PMID 36215168]; TWF1 (BioGRID) [PMID 35831314]; UBE2V1 (BioGRID) [PMID 22939629]; UBQLN2 (BioGRID) [PMID 32513711]; VAPA (IntAct/BioGRID) [PMID 26496610]; WDR7 (BioGRID) [PMID 33961781, 35271311]; ZFYVE1 (BioGRID) [PMID 33499712]; ZRANB1 (BioGRID) [PMID 35944360].